# MP_IMPAIRED_LIPOLYSIS

Organism: Mus musculus
Source: MSigDB 2026.2.Mm, Mammalian Phenotype Ontology

reduction in the rate of the hydrolysis of fat into free fatty acids

Members (16):
Cebpb, Hcar1, Fabp4, Fgf21, Col18a1, Azgp1, C2cd5, Pnpla2, Plin1, Selenov, Abhd15, Thra, Abhd5, Irs1, Cav1, Mgll

Exact source: MP:0008033
